# DNA endonuclease activity

Organism: Candida parapsilosis CDC317
Source: Gene Ontology annotations
Aspect: molecular function
Evidence codes: IEA electronic annotation

Catalysis of the cleavage of ester linkages within deoxyribonucleic acid by creating internal breaks.

Genes annotated directly (1):
- RAD1 (ssDNA endodeoxyribonuclease): enables, IEA

Further genes annotated to more specific terms (4):
- DNA2 (bifunctional ATP-dependent DNA helicase/ssDNA endodeoxyribonuclease)
- FPG1 (Fpg1p)
- NTG1 (bifunctional N-glycosylase/AP lyase)
- NUC1

Identifier: GO:0004520
Synonyms: endodeoxyribonuclease activity
Parent terms: is a endonuclease activity; is a DNA nuclease activity
Child terms with annotated genes: single-stranded DNA endonuclease activity (3); DNA-(apurinic or apyrimidinic site) endonuclease activity (2)
